Organism: Homo sapiens
Source: Gene Ontology annotations
Aspect: biological process
Evidence codes: IEA electronic annotation

Genes annotated directly (1):
- CCL11 (C-C motif chemokine ligand 11): involved in, IEA

Further genes annotated to more specific terms (9):
ALOX15, CD300LF, IL13, IL13RA1, STAT6, JAK1, IL4R, IL13RA2, SHPK

GO term: response to interleukin-13
Any process that results in a change in state or activity of a cell or an organism (in terms of movement, secretion, enzyme production, gene expression, etc.) as a result of an interleukin-13 stimulus.
Identifier: GO:0035962
Synonyms: response to IL-13
Parent terms: is a response to cytokine
Child terms with annotated genes: cellular response to interleukin-13 (9)
